Benign Neoplasm
Homo sapiens, Enrichr library DisGeNET

Set type: genes associated with a disease
Resource: https://www.disgenet.org

Genes (69):
LCN2, GSTO1, ASIP, PPARA, FASN, MYC, IL1B, IL18, WDR74, LTF, TERT, APOBEC3A, YY1, SLC5A5, NOS3, AHR, PTGS2, OCLN, PLEKHS1, AKR1B10, LIN28A, NQO1, HMGA2, ATM, LIN28B,
EPHA2, ABCB1, KDM6A, ID1, KRAS, CITED2, VDR, MSLN, MIR106B, SRF, HSF1, TRPV1, SKP2, CAT, TOP1, BIRC6, ATF2, GPR55, ENOX2, IL2, FOLH1, BRCA1, CDKN2A, NAT1, SNORD50A,
DLC1, PLAUR, DNAJC10, SMARCB1, GLP1R, ERCC1, SOD2, GSTT1, VEGFA, PDIA3, SNORD50B, CSF1R, ARHGAP45, APOBEC3B, TNFRSF10A, GPX3, SST, CAPN1, KCNH2
